Organism: Homo sapiens
Source: ChEA3 tissue library, ovary
Content: genes co-expressed with the factor in samples of this tissue

Co-expressed genes (300):
SLC13A2, REG1A, SP8, CLDN8, PROM2, VPS13D, PDE3A, KRT5, RARRES1, RHPN2, PDE4D, RGS9BP, RP11-790J24.2, MRPL35P1, NFIB, ITGB8, RP11-520H14.1, GS1-466O4.5, ERMAP, ANKRD27, AC013286.1, VAV3, CTD-2342N23.2, TARS2P1, LRATD1,
RP11-513D4.3, GPI, RP11-731D1.3, RP11-34H11.6, ZNF808, CSTP2, TJP3, ME2P1, RP11-843B15.3, MACF1, SCNN1A, CTA-444M12.3, ACTG1P13, TRAJ14, C1orf116, ZNF160, HMGB3P21, ZBTB38, KIF1B, KIAA0319L, KB-1907C4.2, INSIG1, DKK4, MARK2P5, RNF182,
GALNT5, CAST, RP11-302K17.4, RNF24, SMAD2, CTD-2525I3.8, CEBPG, ATP5PDP3, RPS29P24, CTD-2553L13.7, RP11-715L17.1, MORF4L1P7, MAN1A2P1, LSM14A, RP11-98L12.2, RP11-535E8.2, AFF1, RPS29P20, DPPA2P3, SLURP1, AC093166.2, ALDH1A3, USP54, GPBP1L1, RP11-731C17.1,
ATP12A, NDUFS5P1, ARRDC3, PATJ, MUC16, RP11-255E6.5, RPL26P35, RP11-689J19.1, KRT6A, BNIP3P3, PDE4B, RP11-123J14.1, SLC34A2, URB1, DLG5, OR2AO1P, IRF2BP2, RP11-56L13.4, RP11-115C21.4, ZNF836, RP11-71C5.2, RP11-46A10.8, AC005588.2, ELOCP21, MTND6P7,
NDRG1, USP43, BP-2168N6.3, MRPS6P2, TC2N, BIRC6, RP11-129G17.2, ZNF845, ZNF600, ZNF701, CEP89, ZNF415, SAA1, PRDM2, AC002429.4, ELOCP18, SERTM1, AC090960.1, AAK1, EPB41, FABP7P2, ASXL2, AL662852.1, AL929561.1, BX248413.1,
CR388407.1, CR547123.1, CR933783.1, ZNF137P, TTC39C, RP11-324F21.1, DPY19L3, RRBP1, RP1-102G20.4, LLNLF-18A12.1, DSC3, GARRE1, GIMD1, LAMA3, RP11-356I18.1, RP11-142L1.3, MFAP4, LMO1, SSXP10, NIFKP9, AGO1, TMF1P1, OLIG3, PDK4, RP11-247I13.6,
CTD-2134P3.2, AC018712.2, NDUFA3P1, ASH2LP1, DSG2, DPPA3P1, RP11-250H24.6, RP11-160A9.3, LPP, MTOR, RP11-927P21.4, DDX18P1, TSPAN1, RP11-407N8.4, RP11-545M17.2, RNF19A, KDM4A, EHF, ZNF33A, AP000769.1, GPATCH1, STXBP5, COX6B1, CTD-3066C23.1, CTD-2245F17.3,
HIGD1AP6, RBMS2, CLIC6, RP11-357J22.1, RP11-697H9.5, ZMYM4, NPM1P17, RPL6P12, AC012065.5, AFTPH, CTC-559E9.2, TSHZ2, RP11-627K11.3, FUCA1, RP11-767L7.2, STEAP2, GJB2, VCPIP1, WFDC2, OR2AT2P, ZBTB20, PEPD, SCGB2B3P, OR2B8, ZNF528,
MTND6P5, RP11-219I21.1, PTPRK, HIVEP1, EFCAB14, LSR, TNFSF10, KIF26B, TP53INP1, SVIL, TNFSF13, CH17-39B16.2, PTPRF, AGO3, LAMB3, RP11-56B16.1, C19orf12, RPL35AP22, AL133244.1, RP11-529H22.1, NHSL3, RP11-137L10.5, RP11-108A14.2, KRT7, ARHGEF37,
RP11-344N10.4, DIPK2A, HIGD1AP16, RPL39P26, GAPDHP39, ASAP3, SUSD6, PPP2R1A, FAM110C, CCNP, HSPD1P14, ZNF525, LTBP1, PSME4, RP11-211A18.1, NPR1, PGGHG, ZMYND19P1, NCOA2, MYH9, SFT2D2, PDCD5, RP11-793H13.12, UBE2V2P4, RP11-351O1.3,
AC094019.4, FGD4, UBE2H, RP11-426K3.1, CTC-461H2.2, HMGN2P9, OFD1P6Y, MYO5B, KATNAL2, CEP68, CTNND1, RP11-445J14.1, RP1-95L4.3, NSD1, OR4B2P, TMEM125, DDR1, RPL36AP33, HMGN1P2, RP11-21M7.2, BIRC8, KSR1, DYNC1H1, SPEN, KLHL27,
RBMS3, MAST4, RNF38, RP11-277I20.2, ETV6, RP11-812I20.2, CC2D1A, DTNB, ZNF610, RP11-720N19.1, SYNE2, RP11-300D11.3, SZT2, RPL7P18, PIK3R3, ELK4, IL2RB, TBX18, SCGB1C1, PTP4A1P3, TACC2, DDI2, CDC42P2, RP1-136J15.1, PPARGC1A

Transcription factor: TFCP2L1 (transcription factor CP2 like 1)
